Small cell lung cancer childhood
Homo sapiens, Enrichr library Rare Diseases AutoRIF ARCHS4 Predictions

Set type: genes associated with a disease
Resource: https://amp.pharm.mssm.edu/geneshot/

Genes (200):
ABL1, ACIN1, AKT1, ANAPC2, ANKRD52, AP2B1, AP3D1, APH1A, ARF3, ARHGAP11A, ARHGAP35, ARHGEF11, ARHGEF2, ATN1, ATP1A1, ATXN2L, ATXN7L3, BAG6, BLTP2, CAPRIN1, CARM1, CCAR2, CCNA2, CDC42BPB, CDCA8,
CDK16, CHD4, CHERP, CIC, CIT, CKAP5, CLPTM1, CLUH, CMTR1, CNOT1, CNOT3, CPSF7, DCAF15, DCTN1, DDB1, DHX37, DHX38, DIDO1, DNM2, DVL3, DYNC1H1, DYNLL2, E2F1, EEF2, EIF3B,
EIF3C, EIF4G1, EIF4H, ESPL1, EXOC7, FAM168B, FBXL19, FLII, FOXM1, FUS, GANAB, GATAD2A, GCN1, GLYR1, GNB1, GTF3C1, HCFC1, HDGF, HDLBP, HIRA, HNRNPA3, HNRNPK, HNRNPL, HNRNPU, HNRNPUL1,
HNRNPUL2, HNRNPUL2-BSCL2, HTT, HUWE1, HYOU1, ILF3, INCENP, INPPL1, INTS1, KDM3B, KDM5C, KHSRP, KIF11, KIF20A, KIF2C, KIF4A, KIFC1, LARP1, LASP1, LDB1, LMNB1, LMNB2, LRRC59, LSM14B, MAZ,
MFN2, MINK1, MKI67, MLEC, MOGS, MPRIP, NACC1, NCAPD2, NCOR2, NELFB, NEURL4, NFE2L1, NOMO1, NOP9, NSD2, NUMA1, NUP153, NUP205, PBX2, PHRF1, PLCB3, PLCG1, POLR2A, POM121, PPP3R1,
PPP5C, PPP6R1, PRC1, PRKCSH, PRPF19, PRPF8, PRR12, PRRC2A, PRRC2B, PSMD3, PTBP1, PTPA, RAB35, RACGAP1, RAD23B, RANGAP1, RAVER1, REXO1, SAFB, SBF1, SCAF1, SEC16A, SENP3, SEPTIN9, SF1,
SFPQ, SLC39A7, SMARCD1, SMG5, SMPD4, SNRNP200, SPAG5, SPTAN1, SRCAP, SREBF2, SRRM2, SRRT, SSRP1, STRN4, SUPT5H, SUPT6H, SZRD1, TACC3, TAF15, TAOK2, TBCD, TCF20, TCF3, TFDP1, TMEM63B,
TMPO, TNPO2, TPX2, TRIM28, TRRAP, TUBB, U2AF2, UBA1, UBQLN1, UBQLN4, UBR4, UBTF, UPF1, USP19, USP5, VARS1, VAV2, VCP, WDR5, WDR82, YBX1, YWHAG, ZC3H7B, ZDHHC5, ZFP91
